Organism: Homo sapiens
Source: Harmonizome dataset DisGeNET Gene-Disease Associations
Set type: disease
Association: gene-disease associations curated from genetic association studies
Measurement: genetic association by data aggregation from genome-wide association and other genetic association studies

Genes (18):
- ACCS (1-aminocyclopropane-1-carboxylate synthase homolog (inactive))
- ACSS2 (acyl-CoA synthetase short chain family member 2)
- CASP1 (caspase 1)
- CDK2 (cyclin dependent kinase 2)
- CFD (complement factor D)
- CFP (complement factor properdin)
- COASY (Coenzyme A synthase)
- DIO1 (iodothyronine deiodinase 1)
- DIO2 (iodothyronine deiodinase 2)
- FGF23 (fibroblast growth factor 23)
- GBP1 (guanylate binding protein 1)
- GNAS (GNAS complex locus)
- IL1B (interleukin 1 beta)
- JAG1 (jagged canonical Notch ligand 1)
- PLA2G15 (phospholipase A2 group XV)
- SMN1 (survival of motor neuron 1, telomeric)
- SMN2 (survival of motor neuron 2, centromeric)
- TGFB1 (transforming growth factor beta 1)

Gene list: Polyostotic Fibrous Dysplasia
Link: https://www.disgenet.org/browser/0/1/0/C0016065
